Amygdala (part 1 of 2)
Homo sapiens, Enrichr library Jensen TISSUES

Set type: genes or proteins expressed in a tissue or cell type
Resource: http://tissues.jensenlab.org/

Genes (5279):
HSP90B1, PRKCB, MAPKBP1, RSPH4A, GLMP, EIF6, GMFB, PAIP1, IER3IP1, TOMM70, PFN1, SHISA3, ATP13A2, BNC2, LARP6, NDUFA12, B2M, CYFIP1, TDP2, ERBIN, GH2, CHMP1A, BLCAP, UNG, MYD88,
ADH5, HRNR, KLHL2, ZFP57, CAPZA2, PACS1, DOCK3, UBL3, ICAM5, EFNA1, NQO2, H3-5, ADSS2, SMOX, EIF5A, HCFC1, STX18, GAB2, ARHGAP6, PRUNE2, ADAMTS15, CFAP36, MRPS5, GLDN, USP47,
FANK1, SYNJ1, MYT1L, SEMA3C, PPME1, PRSS48, UBE2S, TBC1D2, RELA, JAK1, IFRD1, SHFL, RTBDN, POLR3H, LY6H, TMEM59, RPRD2, NXF1, PPP2R2B, TSPYL2, ACIN1, NUCKS1, TPD52L2, SYNCRIP, GPR158,
ERGIC3, NUP50, ZNF428, NUBP2, AMN, TM2D2, DPYSL3, PRPF40A, RALBP1, MAP10, IL6ST, FGF1, ANO8, SUSD6, UFSP2, AMZ2, SERPINI1, NEDD1, CIAPIN1, AKTIP, FAM133A, SCRG1, MYO9A, FAM222B, EIF3E,
SGTB, PIK3C2B, STK26, MPHOSPH10, EIF2AK1, SCAF1, SLC39A11, TIMP2, MPP1, GLB1, EIF5, ABI1, TTC23, ORAI3, INO80D, GNG12, CREB3L2, MBOAT7, PID1, HNRNPL, RPS7, HIPK2, SNRPC, CTSD, VSNL1,
ZNF485, SCG2, STUM, PRDX5, DDB2, PLP1, UBA3, COX14, ITPK1, MSN, DDX18, DDIT4, USP5, ATP5F1E, TGOLN2, SORBS2, ATP6V0D1, LAMA5, ZNF710, TNRC6A, CHMP4B, MAPK1IP1L, AKIRIN2, UQCRFS1, TATDN2,
RO60, NAA10, UNC13C, ERP44, LGMN, SPNS1, RFX5, KLC1, LHX8, ABR, KPNB1, PAPOLA, TMEM70, UQCR11, SIRPA, UHMK1, PATJ, B3GLCT, CYP4F12, PPT1, LASP1, TGM7, CHL1, DRC1, VPS4B,
PRKCQ, ATP5PD, XPNPEP3, ILKAP, RPS6KA2, PLCD1, HDAC3, KIFAP3, ABCD3, ST6GALNAC5, MYL6, GPRASP1, TUT1, TMEM150A, CAPN12, ZBTB18, HTATSF1, NAGPA, HSPE1, PSMD1, NDP, POLG, VPS36, RRAGC, KCTD12,
SSBP2, ASIC4, MCAM, EFNB2, CD53, PYCR1, RARS2, MAGOH, MEA1, TMEM87A, LEPROT, RETREG1, LUZP1, C1orf87, ACADS, SCN1B, ABCE1, CMTR1, SOD2, C1orf35, SRL, HEXB, SEC24B, FKBP8, ERV3-1,
BEGAIN, OLIG2, ASRGL1, ROCK1, RPS16, DELE1, MITF, DPY19L4, ZNF823, DNAJA2, TPD52L1, AKR1E2, HSPBP1, RNF139, PARP10, FAM107A, RUFY3, DHRS1, CDC42, NDUFB7, BROX, ARHGAP1, MRPS18A, CDK11A, EPB41L2,
HADHA, SPAG9, CFAP58, IRF2BPL, REPIN1, PRKACB, ARHGEF9, EIF1AX, PGAP2, ATP5F1A, GPN1, TRIP6, CCDC120, ALDH5A1, JTB, SUPT16H, XPO6, MAN2B2, RMND5A, NSL1, RPL10A, SMPD4, EIF3L, MYO1D, FKBP3,
NPEPL1, BPTF, RGMA, NDUFA2, TBC1D14, ANKRD24, PPFIA3, RAD23B, LRP3, TMEM165, CHMP4A, RPLP2, ZNF536, ANAPC5, HERPUD1, RYBP, SLC35A2, VPS72, SV2B, PBX1, C2orf69, DCTN1, HNRNPH1, FBXO9, HNRNPD,
GABRD, TSLIG2, ZNF546, ELOVL5, PPA2, CALM1, CERKL, DAAM1, PPIL3, CD63, ERCC3, LENG8, CHRNB2, HPCAL4, TACC2, SLC35E2B, GSS, COMMD9, HSPA1B, AUP1, MTA1, BTAF1, DDX19B, SH3BGRL, LHFPL2,
PSIP1, BCAP31, FHL1, PCDH12, MAGEF1, KCND3, ARHGAP45, GAS2, C1orf198, RHEB, HMGB2, XKR8, DRG1, DDX50, DUOX2, DAP3, CRYZL1, CWC22, MCCD1, KIFC2, GFOD1, PHLDB2, TMEM129, AK1, ECHS1,
ZSCAN29, CAPRIN1, SPIN2B, TOPBP1, BRINP1, NFIB, TASOR, AUH, PRCC, WASHC4, GALNT11, SCG5, AP2S1, TCF4, OR52K1, DPP8, ZNF300, RPL35A, PRR14, TCEA1, TBK1, AMIGO2, CDS2, FBXO8, STAU2,
CTBP2, POLR2L, GPM6B, KIF3A, CRIM1, WIF1, MFSD2A, C9orf85, RPL39, ELMOD2, UBE2D3, FKBP2, EPB41L5, SERHL2, DDX5, WSB2, ZMIZ1, HEATR5A, MRPL41, CREG1, NECAB2, NOLC1, CCT5, ENPP4, METTL5,
MEGF9, XPO1, NDUFA13, RASSF2, LAMTOR3, EIF4H, PSMA6, PLA2G2C, LRCH4, ARMCX1, FUBP3, CHD9, GOLGA4, HTT, RPAIN, VWF, ABCA2, TRIM28, TMEM134, UQCRC2, LRP11, ASTE1, TIPE3, FLRT2, EVL,
HLCS, C1D, RB1, ELOF1, RNPS1, TCP1, RAPGEF5, FLJ22184, HTATIP2, VAT1L, HTRA1, PCSK1, CDK12, LCLAT1, NAP1L4, ZNF791, COL28A1, POMGNT1, LILRA4, MAPK8IP1, ARK2C, C14orf132, PLD5, LHX2, RNF126,
PAQR6, ARPC2, RBM22, DHRS3, CRCP, RAD54L, CD59, RCN2, RIN2, ACSL4, ACADVL, ZBTB22, SLC1A4, EXOSC7, RPL41, RGS4, MAP3K5, TMEM63B, ANKRD6, PLEKHB2, TWF2, SLC26A7, ATP6V0E1, ATP8A1, OS9,
ZC3H14, TPR, SNRPD1, TMEM92, GRIK5, CENPL, PMPCB, PITPNB, ALDH9A1, UBE2QL1, CDK5RAP3, GTF2I, MED4, NAV2, EMC3, AP3D1, DRC4, NIBAN2, ACSL1, TNKS2, SEMA6A, UQCR10, NAPA, KCNB1, RIMS2,
PCBP1, HDAC8, ZNF554, SLC49A4, CALM2, ATP2B2, CTNNBIP1, ASNS, TACC1, CCND3, ATP6V1H, NSMF, THRA, SCN3A, EIF3K, MUTYH, GCN1, SND1, SOBP, PGLS, NT5C3B, CTSL, ENTREP2, PAM16, LRRC3B,
TSR3, TIMM21, CHTOP, CAMSAP2, SUSD4, BTBD1, SLC1A5, CCAR1, METAP2, IFNK, DNAJA1, CCNG2, POLR3E, VTI1A, FKTN, MORF4L2, ADCY2, SBF2, EPHA4, ACAT2, GSK3A, PFKP, CD47, TMC6, ELP1,
PHYHIP, APC2, KIF2A, MBP, LSG1, SPHAR, PSMD4, MED16, RCAN2, NCKAP1, SQLE, PPM1A, IRF2BP1, SYT14, CYB5R1, RPL19, TXNL4B, POLR2B, MOGAT3, WDR7, IGFBP5, CKMT1A, SERPINF1, RPS10, RAB21,
CDKN1A, PSRC1, NDUFA5, PSMC1, C22orf39, LZTFL1, CNPY2, UBXN6, SORL1, SMARCA5, DCTN5, QDPR, LGALS3, DCAF4L1, CLIP1, POLR2G, CASTOR3P, JCAD, DHX9, PLEKHH2, LRIG1, YEATS2, MARCKS, ATP6V1F, RTL6,
SYF2, EFCAB14, RPL10, MAGI3, CCDC9, COL6A1, MYC, PLA2G4C, SF3B2, SLC25A47, RNF130, RNF38, SELENOK, RPL27, RPS20, NLGN1, HLA-DPB1, ZNF236, CCS, KPNA3, SLC25A22, ERI1, ARL1, GCLM, SAMD11,
SMYD2, TRIM23, SRSF1, CTNNBL1, JADE1, RAB10, BTBD16, MSL1, UBE4B, ABCA3, DYNLL1, TCEAL3, ITGAV, KATNIP, SEZ6L, TMEM126A, NUMBL, PLXNA1, DHX30, SNX19, RBM25, ACTA2, GAS2L1, DCUN1D4, SOX10,
EPB41L3, PRAM1, ADAMTS1, DYNC1LI2, ATRAID, COPG1, PKD1, EIF4G2, LPCAT4, MKNK2, SPOCK2, TMEM196, LYRM1, BTBD3, TTN, CD151, MACROD1, ANAPC13, INA, PELI1, DDX42, PPP6C, PRDX2, PMM1, EIF2AK3,
HOMER1, ASF1A, NDUFAB1, ANKRD13C, JPT1, CD99L2, PAK3, KRTAP4-2, AGAP3, SF1, ARHGAP44, IGSF5, ZBTB11, RPL15, PPM1H, SRSF3, NDUFB3, ITIH5, CXCL14, GSTK1, CFAP298, PLD2, MKRN2, BRD2, AATF,
CDC16, CCDC85B, SLC22A17, NOP2, RIDA, SEC24A, TEX261, C1orf122, DHX32, DYNC2I2, OLFM1, SDC4, TLK1, TRMT61A, SPAG7, DMRT2, NAMPT, BIVM, TMTC1, CRYL1, VAMP1, SFSWAP, KCTD1, TDRD9, CCM2,
PGM2L1, RAD52, NEK7, RNF5, ZNF181, RABL3, RIOX2, PHPT1, FBXL14, AKR1B1, DNAJC6, ITPRID2, LOC101060037, APLP1, FBH1, SPMIP5, IQCC, USP7, PI4KA, SPTBN2, NOL9, TPRN, GABARAPL3, RPA3, TRPV6,
PMVK, MARK3, NAT10, KLF14, TM9SF2, PSAP, CYP2A7, PDE4B, BLOC1S1, GNAL, FRA10AC1, TBC1D9, SANBR, R3HDM1, TRAPPC12, PUS7, ERBB4, SEPTIN7, ZRANB2, CXCL12, COL24A1, RALYL, P2RY6, AQP4, CFB,
C5orf15, TPP1, NDUFA9, KCNK1, PSME3IP1, REG3G, EAF1, TSPYL5, TFF1, CDKN1B, GP1BB, PIP4K2C, EXOC7, YTHDC2, C11orf68, PSD2, IDH3A, CSDE1, CEP104, CKAP5, PIK3R1, KMT5B, ATP1B3, PLEKHA3, DHX40,
NOTCH3, ACP1, HLA-DRA, CUEDC2, AVPI1, PTPN13, DRAM2, SNRPA1, ERCC1, SETD2, GFER, NR1D2, GABARAPL2, UCHL3, RALGAPB, SPATA9, PTPRM, SP8, TAF15, RABL2A, MARK4, SLC25A11, HCLS1, DOHH, MYRIP,
FURIN, CCN2, G6PC3, CYRIA, MAEA, TIMM23B, PPP1R3C, EML6, ASPH, NCOR1, UQCRH, FBXL5, PKIG, RNF34, UBE4A, RHD, HMGA1, SLC25A3, RASA1, UNC119, MCC, LYPLA1, LMTK3, NDRG4, NBAS,
FBXO45, IMPA1, NPDC1, BCOR, HDAC6, ALCAM, KHDRBS2, SERPINB12, ANKRD10, PDLIM5, MED29, LRR1, MTUS1, RASEF, PEX14, B3GNT4, ISCA2, UBE2L6, DHRSX, STXBP3, MON2, HAT1, RNF4, CLK1, PAQR4,
PSMD8, PSMD11, GPR6, CCNC, CD74, RAB11FIP5, ABCA8, IFT80, MED13L, KAT8, PAICS, SMTNL2, MAPKAPK2, ME2, ULK2, PIGO, CBX3, INPP1, NNAT, ESRRA, TMIE, TMEM94, CLIC4, ABHD17A, SNX22,
SLC25A51, IRAK1, FBXW11, ASH2L, A1CF, CCDC117, HNRNPH3, ESD, TRMT11, TOMM20, BAG5, MRPL11, PIP4K2A, ZDBF2, PRDX3, ASTN1, UBE2R2, CSTPP1, ATP6V0A1, DDX24, HMG20A, NSG2, TMEM268, HNRNPUL2, ACTR6,
DHX29, CCP110, GYPC, ATP6V1D, SRPK2, LRRC7, ZRANB1, HSBP1, LACTB, GAPVD1, CYB561D1, NOTCH2, NAT9, GANAB, NDUFA1, CLPTM1, PPP4R1, SYNGR3, WLS, ZNF547, RNF7, NEFM, DNER, ZNF83, CASP8,
SSPN, ZBTB16, MINDY3, NOP10, ARHGAP18, AQP1, NDUFB4, PDE8B, PMP22, RPL4, SSR2, PTPRE, SGPP1, PHIP, NUDCD1, UQCRC1, REEP1, PSTK, SART1, ADGRF5, LRRC4C, ACYP2, TPM1, HNRNPDL, ORC4,
MFAP3L, SCAMP2, ARSK, MYH10, PSEN1, PSMF1, PPP2R1A, LSS, TNPO2, SLCO1C1, MFN2, TSNAX, PSMB6, DYSF, ACSL6, DOCK10, TXNDC11, PEF1, SLC12A7, NDE1, SUDS3, CACNA1A, LRSAM1, CLK4, ADO,
TBPL1, SMARCB1, MTREX, SNRNP25, HMGCS1, SAR1A, CACNA2D2, CABIN1, TAFA4, STAG2, PFN2, HIGD1A, DCDC2, SPPL2A, CELF2, FAT1, ADPGK, RFK, CNR1, PLK2, EOLA1, TBCA, MACF1, WTAP, RCSD1,
SNRPD3, ATRN, SHISA5, NIPSNAP1, KDM1B, RSL1D1, ALDH6A1, FAAP20, TICAM2, OPCML, SUB1, TIAL1, EXOSC3, SRP72, SBF1, TMEM35A, GOLGA7, CADM1, BRD9, SNX17, STRAP, C12orf57, POLR2A, FARSB, UBE2Q2,
TFDP1, AMMECR1, HSPA12A, BUB3, GNAI1, TAF1D, SNTA1, ICAM1, PLPP3, EIF4ENIF1, ST8SIA6, GNS, WDR11, DCAF7, TRIM9, MEAF6, CAND1, TATDN1, PNRC1, POLR1D, SFT2D1, TMED2, SH3GLB2, GNG5B, MYH7B,
RIMBP2, ALK, ISL2, IRAK1BP1, RAB9A, ZNF526, KANSL1L, SELENOS, PNMA1, CLUH, SF3B3, TIMM13, THY1, PCBP2, 61E3, GPR137B, MRPS28, FOXO1, OPALIN, C15orf61, ECHDC1, IK, CALM3, AP2A2, SPAST,
PDIA4, IL18BP, RACK1, SLCO4C1, AKAP1, EEIG1, MEIS2, GUK1, EFTUD2, RPS29, ARPP21, ACTR1A, USP22, MCTP1, DNAAF5, ACSL3, KCNAB2, CPE, COX8A, ZNF76, ARV1, LIPI, METTL21A, IQSEC1, EIF1B,
RPL28, GADD45A, CDK17, ABTB1, CNTNAP2, CHMP3, ACACA, TAOK1, KARS1, B4GALT6, TCEAL2, NBR1, RNF115, NRK, SH3YL1, LIPA, PDHX, TCAF1, SH3BGRL2, SDHB, EML4, WDR41, POM121, CARM1, SRPK3,
SCNN1A, PSMC3, RNF10, NEDD8, WIPI2, RGS20, SMS, OSBPL1A, DGCR2, GRHPR, SS18L2, MRPL28, RBM26, ZNF692, DAB1, GGACT, GNPDA1, RPS28, RAB13, MRPL9, GRIPAP1, LRRIQ1, CARMIL3, MRPS34, ARMCX3,
CDH11, NUP54, CBX7, KALRN, PHB1, MRPL45, MAX, CUTA, FNBP1L, CRACDL, PSMC2, SEPTIN4, NUF2, SHTN1, GNPTG, NIFK, RBMS1, RAB11A, UBXN4, RANBP1, VMP1, RPA2, CRYAB, CAMK2G, PIGT,
TAGLN3, ANO3, LRRN3, ABI3BP, GTF3C1, XAGE2, MTMR4, ATXN1, CDC42SE2, IMP3, RAB7A, RAB4A, CAP1, ARL13A, RBM38, DXO, FOXP1, SH3BP4, TRAPPC2, CHAC2, DLG1, TJP2, ZNF385A, TLE1, CIC,
POLR3K, PIP, HSP90AA1, BEX4, DYRK1A, AADAT, RPP30, TSC22D3, FXYD6, SCPEP1, CUL1, PGBD5, ZNF641, PTPN6, CNTRL, ATP5MG, OGFR, MRAS, TOP2B, ZYX, TRA2B, FAU, GRAMD2B, CLTA, GTSF1L,
BIRC6, TSC22D1, TYK2, TCF7L2, PRKCA, SEMA3G, OGDHL, TCEAL4, FLII, NUTM2F, USP4, TIMMDC1, IPO7, TNPO3, AGL, DIP2C, PLPP1, SLC8A2, YY1, DAW1, OLA1, ARL5A, UBE2L3, GNL1, CKAP4,
SRSF7, ATRNL1, SLC5A3, NAP1L3, MPP3, FAM216A, SLC2A3, YY1AP1, GIGYF2, PCMTD2, SERF1B, SLC17A8, RAB15, CSNK2A1, SYNGR1, C11orf58, SNUPN, SDHD, RNASEK-C17orf49, GAD1, SEPTIN10, HNRNPU, ADAM32, ARFIP2, KIF27,
SLC48A1, GSN, TMEM53, MCCC1, TMPRSS15, GAMT, ITPRIP, SLC25A4, PHACTR1, DNM3, PNPLA6, UBAP2L, RBM5, RAB22A, PRKACA, NOTCH4, SMC1A, RPS27L, PRAF2, KDM4B, SHOC2, NUTF2, HDAC1, FAIM2, CASK,
AS3MT, AP2A1, EFS, QNG1, PRKAR2B, FUT3, MAGEH1, DGLUCY, COG8, BTG1, DYNLRB1, RPL26L1, SNPH, YLPM1, SUMO4, DGUOK, RUFY1, ATG13, SCNM1, CCDC92, MOSPD3, BRD8, MYO10, ZC3H15, RABGAP1,
SELENOF, HOPX, SLC1A2, ZCCHC24, CSNK1E, RALGDS, MXI1, PDE8A, PLOD3, C8orf44, WWP1, EP300, DDAH1, NRCAM, RPL5, NFYB, SLC15A4, CZIB, TUBB, NXN, SBNO1, CHMP5, CST3, NDUFS7, CHPF,
KCNT2, SMARCD1, AHNAK, WDR26, METAP1, PHLPP1, PRNP, ARGLU1, MARCHF6, AZIN1, HPF1, PDCD4, SH3GLB1, TCFL5, ACAP2, CLSTN3, RETSAT, SLC7A8, TMX2, KIF3B, SETDB1, DDR1, CERCAM, CNRIP1, GLRX,
POMP, NR3C2, CRY1, RNF103, TCF7L1, WDR73, BSN, SUZ12, PPP1R7, ISY1, SPATA18, SVIP, ATP5IF1, APLP2, SUPT7L, YWHAZ, ZNF669, ABHD14B, SKA2, FBXO41, ZC3H11A, RPS6, ARL8B, PSMC5, LGALS3BP,
COX11, COASY, PLIN3, RHBDD3, ABCC5, RBM3, KLHDC2, MICOS13, SRSF9, NUBPL, IARS1, GSTP1, GALNT18, RPS6KA1, HAGH, GTF3C4, NPRL2, GDPD2, SLF2, EFCAB13, AFG2A, KCNAB1, NAPRT, PLPP7, EIF3A,
PTRH2, SFPQ, DLAT, ASL, UBR1, FAM131A, MRPL15, ATP13A4, KIF13B, SLC34A2, SH3GL3, ARHGAP17, C6orf120, GRIA1, SNRNP200, KIFBP, OLIG1, ARPC1A, COL16A1, ACTR1B, TERF2, PCSK1N, NSF, ATP5MF, ARHGEF25,
NARS1, DYNLT2, RSF1, TANK, TERF1, TIMP3, MAPK8IP2, SH3KBP1, DYNC1H1, SPINT2, LUC7L3, SPAG17, CEP350, KDSR, TMEM44, LIMS1, CES2, PPP2CA, UBXN11, GNL3, CC2D1A, PTPRN, BANF1, UBAP2, UXS1,
CAST, XK, DPY30, GDE1, DOK1, RSRP1, PSMB4, CTNND1, FBXW9, KIF13A, SEMA3F, IGFBP7, SS18L1, BAZ1B, SAP30BP, DUSP8, MAT2A, FIBP, FSD1L, RIOK3, SPOCK3, TBC1D17, PRR12, KCNJ4, EDNRB,
SLC7A1, FXYD1, PGAP1, TMEM9B, PLXNB2, ANKAR, HNRNPK, SNX27, PTS, LMAN1L, SEC11A, TEX35, HIPK1, MIF, SLC18B1, DSEL, ZNRF4, SLC8B1, SPRYD3, GAK, DDX41, TSPAN3, GINM1, ROMO1, UBN1,
PIN1, NDUFB1, C1QL1, QSOX1, GPD1L, TECRL, CALY, MAN1A2, HINT1, NUP133, SLC30A1, STAB2, ZNF609, NDUFAF5, ADGRB3, FGFR2, RBBP7, MGLL, IL17D, DNAJC2, SRRD, CDH2, CENPBD1P, RERG, FBXL12,
RAP2A, HACD2, RRP1, NT5C1B, TRAF4, DTD2, DGKZ, AP1B1, STK32B, ADCK5, TLE5, DYDC2, HNRNPAB, WASF1, CD200, NAP1L2, APPL1, TRAPPC3, RPS3A, CASP9, TCEAL5, B3GAT2, CDHR3, ENY2, SLC9A6,
VGF, NSRP1, KYAT3, LRP4, PADI1, TUFM, TYRO3, STMN1, RPS19, MTCH1, COPB2, PNPO, ZEB2, PER1, LIN54, TCF20, CNTN4, FAM234B, CENPS-CORT, COBL, HAGHL, SLC25A44, MTSS1, GAB4, SLC18A2,
CAMLG, DRAP1, CEP85L, VEGFB, C3, PARK7, PEG10, VPS37C, VIRMA, UBE2Q1, DYNLT1, NEUROD6, GEMIN5, BCL7C, NDUFV2, RPL34, SYNPO, PEX5, KAT6A, NDUFB2, GCLC, NR2F2, ARF3, MLF2, ITGA7,
CEBPB, MRPL19, EMC2, NCAPD3, DICER1, GDF11, SEPTIN5, INTS3, CCDC148, VPS52, RDH11, PDZD2, CISD1, MISP, PNKP, CSK, NUDT3, PRMT1, AUTS2, RPL11, CCN1, CDH13, MRPS35, ARSG, GON7,
TMEM184C, LZTS3, PSMD14, GSTM3, DAPK1, DHX16, BLTP1, AAMP, RNF11, RGS7, SRSF4, SACM1L, STRA13, FDPS, THOC7, CSNK1D, PYGB, MTIF3, SNAPIN, GNPAT, TNK2, RAB23, TARS2, NANS, PTPN18,
PTPRK, KRIT1, VDAC3, CHRDL1, SAFB2, POP4, ST6GAL1, TK1, GOLM1, XPOT, HGSNAT, LSMEM2, NKX2-2, FKBP1C, PGRMC2, RBM34, THUMPD1, RRBP1, MIR9-1HG, MTCH2, PCSK2, MTIF2, CCDC71, PAFAH1B1, ARRDC1-AS1,
GCSH, AKT3, BAG1, VAMP4, GIPC1, SCD, RAB5A, PIN4, MID1IP1, ATP2B1, PPP1R14A, MAP1A, CAMTA1, MOAP1, TUBB6, CCNH, JUND, ITM2A, GRB2, DAAM2, ATF2, NAA16, POFUT3, MYDGF, SRP54,
RAD9A, LMO3, TMCO1, MAP6D1, HEBP1, ZNF594, WASF2, CTSA, IDH2, PIH1D1, ASB8, ZDHHC8, EIF4A3, ETF1, KCNC1, DAZAP1, ID4, ACTR10, RBM39, SLC6A1, CRK, FNTA, PRR4, GRAMD2A, ZNF816,
EHBP1, LYSMD1, RIMS3, CEP128, ARHGDIG, ADGRL1, GPBP1, SLC35E2A, COPS2, LMTK1, BSDC1, MAPK1, DBP, LARP7, GRK6, TIA1, NOTCH2NLA, REXO2, REEP4, MARVELD3, PFKFB4, ZNF354C, PJA2, CACYBP, RBPJ,
TMX3, NOB1, HIVEP2, PARP8, MNMIP1, APBA2, SNHG32, COL4A5, PFKFB3, MRTFB, PROSER2, CALCOCO1, KRT10, ARL4D, URM1, DUSP26, SYT11, ABCB9, ZC3H6, SKIC8, SPTBN1, ATP5PO, CLASP1, OSBPL8, CAMK2N1,
RBBP4, SKIC3, BCAS1, PCLO, DGKB, RPS15, C2CD2L, USP14, SEPTIN8, OPTN, SEMA4B, CCDC8, PSMB7, N4BP2L2, PRKAR1A, SDR39U1, CKS2, UBQLN2, RTCB, CSF1, UCMA, SP3, ATP8A2, BMP6, YWHAQ,
NFE2L2, TAC1, SEPTIN9, PUF60, DMXL2, PLAUR, AGT, SLC25A36, PHKB, PDGFRA, NKIRAS2, MYH9, SPTLC3, COPS3, B4GALT5, FPGS, ATP9A, FMN1, LRFN4, PGBD2, BHLHE40, TMED1, CALB1, AGAP1, DENND10,
KHDC4, DDX53, TBX21, MTHFS, G3BP1, LRRC47, TOMM40, GET4, NUP210L, ATP6V1B2, ATP5MC2, ZNF721, LSM7, ZMAT2, STK39, CTSB, OR10G7, LGALS1, EEF1A2, DHRS7, CHP1, UNC45A, NDUFS5, PAGE3, ETV7,
ENOSF1, TMEM248, CANX, PADI2, PPHLN1, HK1, ALAS1, MFF, KIDINS220, USP1, WDR45B, CUBN, PLPPR1, ARTN, GOLPH3, MYO6, PITPNC1, CRH, MGAT4B, NEBL, RASL10A, LRRK2, LRP1, SIK3, FCGRT,
PHB2, SACK1B, GRSF1, SMIM29, TSPOAP1, LMOD3, BTBD10, IPO9, BNIP3L, PGAM1, TMEM117, DDX21, HERC1, EVI2A, NDUFS1, PPIB, SETD5, PSMD12, SNX2, UBA5, SNRNP70, CCPG1, AKAP12, ATG12, ASMTL,
NDUFV1, BZW2, ERGIC1, MTRFR, C1QBP, TNS3, NUCB2, CHST9, SPTAN1, GNA12, EDF1, CBLN4, NDUFC2, EGFLAM, ASNSD1, RAB3A, STAMBP, GLRB, HSPD1, DENND5A, LMNTD1, CROT, NAP1L1, SCYL1, LRP8,
LIPM, DNAJB9, TMEM183A, ETFB, ZNF91, CDK5R2, CSF1R, ARVCF, RCBTB1, BCL2L2, ATP1A1-AS1, ALS2CL, CXADR, IRF3, ARHGEF12, TSC2, SATB1, ALG5, SAFB, COL27A1, ARL4C, GLS2, ZNF146, ALDOC, CYSLTR2,
SLC4A3, LDLRAD4, ZNF786, COQ9, PSMC6, SPTSSA, MPPE1, ZFAND5, SLIRP, CHGA, FTSJ1, IBTK, TMPRSS11A, WDR45, AAMDC, EVPL, SLC25A5, ARL6IP4, POM121C, ZNF30, PSD4, ISCU, ROBO1, STEEP1, MXRA7,
NCK2, PPP1R13B, THAP11, NRXN2, CASKIN2, MYRF, RIBC1, CCDC28A, CAPN2, TAMALIN, NCF2, RPS9, ARPC5, VWA1, GORASP2, GLG1, CCDC83, DKK3, DNAJB14, KIF1C, FASTKD1, PILRB, VAMP2, SYVN1, KMT2E,
CCNDBP1, NPHP3, PLEKHG5, LARS1, CLDN5, KLF2, H3-3B, CNTNAP1, ZC3H7A, ANK2, TTC1, PRPF19, SLC4A1AP, ANKRD16, SOS2, MED7, PRRC2C, ERF, SHE, FYRD1, ATRX, ATMIN, EIF3H, ECSIT, F8A2,
CSTF2, CNST, SLC44A3, CHD3, HDAC7, SLC3A2, ZNF687, MGST3, SLC25A6, AHI1, KDM4A, TIMM9, PGM2, PTPN11, COX5A, ZDHHC7, CYGB, SRI, EPS15, DTX4, PTPRO, CYTH2, TMEM151B, CENPH, NUP93,
KLK1, E7EQL1, CCT4, ANKMY2, SLC7A5, NHERF1, RPS24, SLIT2, MBD3, ATP6V1A, UQCRB, TRIP12, FSTL1, SNX4, SRFBP1, RGS2, PKP4, SEC16A, UBE3D, ZMPSTE24, SLC25A18, RBM17, PDE12, NACC1, HEMGN,
ANAPC7, PEBP1, SNRPF, NBN, C1QB, KGD4, COX19, ANP32B, GGPS1, ABHD18, C11ORF48, ACTR3, TXNDC15, REEP2, TLK2, SNRPG, AZGP1, NR2C2, EZR, BAP1, RAB2B, YME1L1, NUDT4, SEPTIN11, UCP2,
EIF4G1, FBXL16, COL4A2, WASF3, HYOU1, FANCL, CITED2, SEPTIN2, MRC2, STX19, MYO9B, INPP4A, WAC, UBR7, NUDT11, ZDHHC19, HTR6, TMED10, PNPT1, VAMP3, ANAPC15, CHPT1, C2CD5, FKBP1A, ERAP1,
NMB, COPS6, PCDH9, NUCLEOLIN, AKAP8L, CBR1, PLCD3, ADI1, MOB3B, AMOTL2, KHDRBS3, MIEN1, PPT2, MUC19, CCNG1, MYL12A, MT-ND6, FAM50B, GAB3, TRIM63, AGRN, STK40, NUP43, PYGO1, IPO5,
CNOT2, SOD1, TAF9, CMPK2, DYDC1, PRKAG1, RRS1, ZMYM2, EEF1B2, PLEKHM1, SNCB, SRP68, ASS1, COPB1, SHLD2, ZNF75A, CRYZ, ATP6V0B, TSG101, MFGE8, ILK, SLC25A1, MAPT, MAT2B, IER2,
TCF12, PAXBP1, CLPP, STOM, RAC1, CLSTN1, CLCN7, IFFO1, DDB1, RNF14, LAGE3, TBKBP1, PHF6, SPARC, FOXJ2, DHRS4, CHURC1-FNTB, EIF4B, REV1, NIPSNAP2, CUL5, NYAP2, PHYH, BLVRB, MSRA,
PLD3, YWHAB, R3HCC1, CNKSR2, SIRT3, RTF1, H3BLX2, UGT8, ENO1, WIZ, FEZF2, HOXC13, NDUFB5, TPM4, AGPAT5, HLF, ATG3, PACSIN2, ZNF326, NPC2, TERF2IP, GRB7, DDX39B, ARL2BP, RTN3,
BRD7, IVNS1ABP, DNAJB1, PABPN1, NCDN, WNK1, TMEFF2, ATP5PF, PDSS1, INPP5K, UNC13A, SAPCD1, TMEM254, COX6A1, RBM23, FUT8, NPB, NDUFB10, PPP2R5C, TBC1D10A, MYCBPAP, LZTR1, UBE2B, RANBP6, PLEKHA7,
REM1, ETV3, PRADC1, LRPAP1, PRDM4, SLC26A9, WSB1, PANK3, COX7C, PRMT9, MED23, PLEK2, NR2E1, HTR2C, DDRGK1, U2AF2, UBE2F, CEP68, GRM3, TRAPPC2L, NPTXR, XPNPEP1, FA2H, MADD, RPS21,
HSPB8, SERPINB6, NEFH, APOE, POLE3, VTI1B, PLOD1, STX12, ARHGAP21, CSRP1, BCAT2, DOCK1, PSMA1, DOCK4, EHD3, RASA4B, CBX6, AFTPH, S100A1, TRAPPC14, PIP5K1A, ZNF32, CARNS1, PPP3R1, H1-10,
SLC22A9, PDE6D, CNOT1, COMMD4, RPL36, TFEB, CNDP1, RPN2, H1-0, ZMYND8, NPTX1, RAB31, ATG2A, SLC25A20, STIP1, SYCP3, ZFP36L1, VPS26B, TAP1, ZIC2, LIMS4, SRP14, SNU13, CYBC1, STAP2,
COPA, CTCF, FTO, INSYN1, COX7B, STAT5B, SPAG8, PPP3CA, AKAP8, PNN, CPSF2, LAPTM4B, STARD3NL, RING1, NOSIP, COLGALT1, FRY, DEAF1, ZNF189, DZIP1, BLOC1S6, ZNF7, EDIL3, ZDHHC17, DNAJB2,
FKBP4, ACTN1, ELAVL3, MRPS10, DDX47, NFAM1, ZNF12, RB1CC1, NCAPG2, FAM193B, EPHX1, EXOC3, BHLHE41, VPS37B, CELF4, PAM, PRPS1, PNRC2, SORBS3, SLC38A10, RAP1GAP, UBE2E2, FOXA3, RNF135, MAIP1,
MAP2K1, LARP1B, TOLLIP, ABHD12, GADD45GIP1, CFAP43, SLC50A1, CTIF, FOLR2, WBP11, ZUP1, MUS81, CCDC62, NXPH3, POLRMT, TP53BP2, FAM3D, KLHL9, IKZF1, GTF2F1, MAPK8IP3, UROS, LRPPRC, TEPSIN, GUCY1B1,
ARFRP1, CRELD2, METTL26, B4GALT4, CS, MRPS23, YIPF6, COL11A2, LHFPL6, EIF2AK2, PSMB1, TOMM34, PPP3CB, RNH1, ARFGAP3, ANP32E, MRPL37, ZSWIM5, CD83, RAB1B, PLEKHB1, S100A11, SECISBP2, HPN, COG6,
SUCLG1, MANF, COX6C, VCP, LRRC58, FDFT1, ZHX1, AAK1, TSC1, DNAJB6, GRTP1, YBX3, TMX4, FNBP1, PCF11, IRGQ, TMEM47, SDHAF1, VOPP1, BAZ2A, LCN8, VBP1, IL22RA2, CNIH2, LIMS2,
TRIM2, CYB5R3, DUSP7, AARS1, ZC3H7B, RPS26, MFRP, CDK5, TTYH1, FASTK, AK5, TMUB1, PPP2R5D, SF3A3, GLOD4, ANKRD20A1, MGAT1, RCAN1, WNT3A, PINK1, RPS18, CELSR2, SCAND3, SH3BGRL3, COPS4,
PFDN6, PSMD9, REEP5, NOL6, FYN, RBM8A, PTTG1IP, DIO2, TMSB4Y, NPAS3, CDV3, ARHGEF18, TBC1D10B, SH3BP5, COXFA4, SLTM, PDIA3, ACAA1, SLITRK5, WBP2, RPS17, CD2BP2, RAB35, PLPBP, MAP3K9,
NUDT1, NOP56, AKR1A1, FERMT2, LAMTOR1, YES1, LUC7L2, FSCN1, RPA1, MICAL2, ENHO, NAXD, SLC30A9, PDZD9, CSMD3, CX3CL1, TMEM160, APPBP2, ITPA, ZEB1, OGT, TCEAL9, PTPRD, WDR12, OAZ2,
PAPSS1, LMO4, ENTREP3, LIMCH1, NAA20, IGSF9, ERH, EFHD1, TAX1BP1, SLC24A4, CIDEB, CCSER2, POGK, EIF1, MED15, NPEPPS, SLC17A7, B3GNT1, ACSBG1, HSPA8, VPS16, KLF16, GATD3, RAB4BP, PRRT3,
ZBED10P, EIF3F, DRC2, RPL21, UBB, EGR4, ISCA1, SPINK4, ARRDC1, CLEC3B, ACTR3B, EOMES, RWDD1, FAM111B, BEX1, PPP1R2, SARNP, TRAM1, HPS6, WDR17, PUM2, IFI6, CEP170, RNF13, DCLK3,
ATG4C, CBX1, BPHL, RNF6, PLCL1, SNAPC3, CD81, H2AX, TAF7, SUPV3L1, SFXN5, MACROH2A1, CCDC181, APOL2, SBNO2, SPG21, ENTPD4, DDX55, BBLN, FBXO34, FAM168A, COMMD8, PSAT1, PDIA5, BIN1
